# nkg2d

Organism: Homo sapiens
Source: Harmonizome dataset GeneRIF Biological Term Annotations
Set type: biological term
Association: gene-biological term associations from literature-supported statements describing functions of genes
Measurement: association by literature curation

Genes (71):
- HCST (hematopoietic cell signal transducer)
- HMBOX1 (homeobox containing 1)
- VAV1 (vav guanine nucleotide exchange factor 1)
- CBL (Cbl proto-oncogene)
- ULBP2 (UL16 binding protein 2)
- CD3D (CD3 delta subunit of T-cell receptor complex)
- PIK3CA (phosphatidylinositol-4,5-bisphosphate 3-kinase catalytic subunit alpha)
- KLRF1 (killer cell lectin like receptor F1)
- MDK (midkine)
- KIR3DL1 (killer cell immunoglobulin like receptor, three Ig domains and long cytoplasmic tail 1)
- STAT1 (signal transducer and activator of transcription 1)
- TNFSF10 (TNF superfamily member 10)
- MYC (MYC proto-oncogene, bHLH transcription factor)
- PDIA6 (protein disulfide isomerase family A member 6)
- WASL (WASP like actin nucleation promoting factor)
- KLRC1 (killer cell lectin like receptor C1)
- GCNT1 (glucosaminyl (N-acetyl) transferase 1)
- CD244 (CD244 molecule)
- RAET1G (retinoic acid early transcript 1G)
- STAT3 (signal transducer and activator of transcription 3)
- IL4 (interleukin 4)
- CD4 (CD4 molecule)
- NCR2 (natural cytotoxicity triggering receptor 2)
- MAPK1 (mitogen-activated protein kinase 1)
- IL23A (interleukin 23 subunit alpha)
- ADAM10 (ADAM metallopeptidase domain 10)
- HLA-F (major histocompatibility complex, class I, F)
- KIR2DL3 (killer cell immunoglobulin like receptor, two Ig domains and long cytoplasmic tail 3)
- LILRB1 (leukocyte immunoglobulin like receptor B1)
- MICA (MHC class I polypeptide-related sequence A)
- MAPK3 (mitogen-activated protein kinase 3)
- LAMP1 (lysosome associated membrane protein 1)
- KLRB1 (killer cell lectin like receptor B1)
- NFKB1 (nuclear factor kappa B subunit 1)
- KLRC2 (killer cell lectin like receptor C2)
- ITGAL (integrin subunit alpha L)
- FASLG (Fas ligand)
- NCAM1 (neural cell adhesion molecule 1)
- KLRD1 (killer cell lectin like receptor D1)
- RAE1 (ribonucleic acid export 1)
- KIR2DS4 (killer cell immunoglobulin like receptor, two Ig domains and short cytoplasmic tail 4 (gene/pseudogene))
- KLRK1 (killer cell lectin like receptor K1)
- HSPA1A (heat shock protein family A (Hsp70) member 1A)
- KIR2DL1 (killer cell immunoglobulin like receptor, two Ig domains and long cytoplasmic tail 1)
- RAET1E (retinoic acid early transcript 1E)
- ULBP1 (UL16 binding protein 1)
- CTLA4 (cytotoxic T-lymphocyte associated protein 4)
- IL17A (interleukin 17A)
- MIF (macrophage migration inhibitory factor)
- CRH (corticotropin releasing hormone)
- EGFR (epidermal growth factor receptor)
- CD3G (CD3 gamma subunit of T-cell receptor complex)
- ULBP3 (UL16 binding protein 3)
- CD28 (CD28 molecule)
- LCP1 (lymphocyte cytosolic protein 1)
- TP53 (tumor protein p53)
- CD48 (CD48 molecule)
- MICB (MHC class I polypeptide-related sequence B)
- CEACAM1 (CEA cell adhesion molecule 1)
- SLAMF6 (SLAM family member 6)
- NCR1 (natural cytotoxicity triggering receptor 1)
- LDHA (lactate dehydrogenase A)
- VIP (vasoactive intestinal peptide)
- SLAMF7 (SLAM family member 7)
- TGFB1 (transforming growth factor beta 1)
- TNFRSF9 (TNF receptor superfamily member 9)
- WAS (WASP actin nucleation promoting factor)
- NCR3 (natural cytotoxicity triggering receptor 3)
- HRAS (HRas proto-oncogene, GTPase)
- IL15 (interleukin 15)
- CD226 (CD226 molecule)
